# abnormal anterior head development

Organism: Mus musculus
Source: Mouse Genome Informatics, Mammalian Phenotype annotations of single-gene genotypes

any anomaly in the process in which the anatomical structures of the anterior part of the head are generated and organized

Genes whose perturbation gives this phenotype (7):
- Ctnnb1 (catenin beta 1): Ctnnb1<tm1.2Wvv>/Ctnnb1<tm1.2Wvv> PMID:21307168
- Dkk1 (dickkopf WNT signaling pathway inhibitor 1): Dkk1<tm1Lmgd>/Dkk1<tm1Lmgd> PMID:11702953; Dkk1<tm1Lmgd>/Dkk1<tm1Lmgd> PMID:17133501
- Foxh1 (forkhead box H1): Foxh1<tm1Jlw>/Foxh1<tm1Jlw> PMID:11358869
- Lhx1 (LIM homeobox protein 1): Lhx1<tm1Bhr>/Lhx1<tm1Bhr> PMID:7700351; Lhx1<tm1Bhr>/Lhx1<tm1Tmj> PMID:15930111; Lhx1<tm3.1Bhr>/Lhx1<tm3.1Bhr> PMID:10862151
- Otx2 (orthodenticle homeobox 2): Otx2<tm1Sia>/Otx2<tm1Sia> PMID:7590242; Otx2<tm1(OTX1)Asim>/Otx2<tm1(OTX1)Asim> PMID:9811592
- Prdm15 (PR domain containing 15): Prdm15<tm1a(EUCOMM)Wtsi>/Prdm15<tm1a(EUCOMM)Wtsi> PMID:31950080
- Ssbp3 (single-stranded DNA binding protein 3): Ssbp3<Tg(SOD1)1Hssk>/Ssbp3<Tg(SOD1)1Hssk> PMID:15857913

Identifier: MP:0030324
Parent terms: is a abnormal head development
